early elongation stage spermatid
Drosophila melanogaster, Alliance of Genome Resources curated wild-type expression

A spermatid which has initiated axoneme elongation, but which is relatively short (up to 200 micrometers in length) and retains a round nucleus. The two parts of the mitochondrial derivative are roughly equal in size.

Identifier: FBbt:00057175
Parent terms: is a elongation stage spermatid
Child terms with annotated genes: comet stage spermatid (1); leaf blade stage spermatid (1)

Genes expressed here (8):
- CG15278 (uncharacterized protein): (adult stage, RNA in situ) PMID:20138392
- CG3330 (uncharacterized protein): (spermatogenesis, RNA in situ) PMID:17360778; (adult stage, RNA in situ) PMID:17360778
- CG4480 (uncharacterized protein): (adult stage, RNA in situ) PMID:20138392
- Fmr1 (Fragile X messenger ribonucleoprotein 1): (spermatogenesis, immunohistochemistry) PMID:15183715; (adult stage, immunohistochemistry) PMID:15183715
- glob2 (globin 2): (adult stage, RNA in situ) PMID:22429626
- glob3 (globin 3): (adult stage, RNA in situ) PMID:22429626
- Mzt1 (Mitotic spindle organizing protein 1): (spermatogenesis, in situ reporter) PMID:29983314
- tHMG1 (testis-enriched HMG-box-containing protein 1): (adult stage, in situ reporter) PMID:25464903

Further genes annotated to more specific terms (1):
- eIF4E1 (eukaryotic translation initiation factor 4E1)
